Relations of Homo sapiens RHEX in curated interaction databases, through Pathway Commons

RHEX interacts with ATP13A1 (BioGRID) [PMID 33961781]; DIP2A (IntAct/BioGRID) [PMID 26186194, 28514442, 33961781]; DYNLL1 (IntAct/BioGRID) [PMID 26186194, 28514442]; FIGNL1 (IntAct/BioGRID) [PMID 26186194, 28514442, 33961781]; GAD2 (IntAct/BioGRID) [PMID 32296183]; GET3 (IntAct/BioGRID) [PMID 32296183]; JPH1 (IntAct/BioGRID) [PMID 26186194, 28514442, 33961781]; NOS1AP (IntAct/BioGRID) [PMID 28514442, 33961781]; PBX3 (IntAct/BioGRID) [PMID 32296183]; PKN1 (IntAct/BioGRID) [PMID 26186194, 28514442, 33961781]; PLD1 (IntAct/BioGRID) [PMID 26186194, 28514442, 33961781]; PLXDC2 (IntAct/BioGRID) [PMID 26186194, 28514442, 33961781]; RBFA (IntAct/BioGRID) [PMID 32296183]; SBF1 (IntAct/BioGRID) [PMID 26186194, 28514442, 33961781]; SENP5 (BioGRID) [PMID 26186194]; SH3GL1 (IntAct/BioGRID) [PMID 32296183]; SH3GLB1 (IntAct/BioGRID) [PMID 32296183]; SNX1 (IntAct/BioGRID) [PMID 32296183]; SNX17 (IntAct/BioGRID) [PMID 26186194, 28514442, 33961781]; TMTC4 (IntAct/BioGRID) [PMID 26186194, 28514442, 33961781]; WDR47 (IntAct/BioGRID) [PMID 26186194, 28514442, 33961781]; ZBTB9 (BioGRID) [PMID 26186194, 33961781].